Organism: Canis lupus familiaris
Source: Gene Ontology annotations
Aspect: molecular function
Evidence codes: IBA biological aspect of ancestor; IEA electronic annotation

Genes annotated directly (1):
- ACO1 (aconitase 1): enables, IBA; IEA

GO term: 3 iron, 4 sulfur cluster binding
Binding to a 3 iron, 4 sulfur (3Fe-4S) cluster; this cluster consists of three iron atoms, with the inorganic sulfur atoms found between the irons and acting as bridging ligands. It is essentially a 4Fe-4S cluster with one iron missing.
Identifier: GO:0051538
Synonyms: 3 Fe 4 S cluster binding; 3 iron, 4 sulphur cluster binding; 3Fe-4S cluster binding; iron-sulfur cluster 3Fe-4S binding; iron-sulphur cluster 3Fe-4S binding; triiron tetrasulfide cluster binding
Parent terms: is a iron-sulfur cluster binding
